Relations of Homo sapiens OPALIN in MSigDB transcription factor motif sets, through Pathway Commons

OPALIN has its expression controlled by CEBPA; CEBPG; DBP.